Lysine iModulon
Escherichia coli K-12 MG1655, iModulonDB, dataset modulome

Regulator: GadX+ArcA+CadC+Lrp+OmpR+H-NS+GadE-RcsB
Function: Lysine transport and catabolism; cadaverine biosynthesis
Category: Amino Acid Metabolism
Overlap with the known regulon: precision 67%, recall 100%
Method: independent component analysis of an RNA expression compendium
Expression variance explained: 0.18%

Member genes:
- dtpC (b4130): dipeptide/tripeptide:H(+) symporter DtpC [Amino acid transport and metabolism]
- cadA (b4131): lysine decarboxylase 1 [Amino acid transport and metabolism]
- cadB (b4132): lysine:cadaverine antiporter [Amino acid transport and metabolism]
